Organism: Drosophila melanogaster
Source: FlyEnrichr library GO Cellular Component 2018
Set type: genes annotated to a Gene Ontology cellular component

Genes (12):
Membrin p115 Sar1 Sec13 Sec16 Sec22 Sec23 Sec24AB Sec24CD Sec31 Vti1a Vti1b

Gene list: ER to Golgi transport vesicle membrane (GO:0012507)
